Organism: Homo sapiens
Source: BloodGen3 blood transcription modules
Method: co-expression across 16 blood transcriptome conditions

Genes (42):
- ANP32B (acidic nuclear phosphoprotein 32 family member B)
- AP2S1 (adaptor related protein complex 2 subunit sigma 1)
- ATP5F1EP2 (ATP synthase F1 subunit epsilon pseudogene 2)
- CARHSP1 (calcium regulated heat stable protein 1)
- CCNI (cyclin I)
- CLCN3 (Cl-/H+ antiporter 3)
- CMAS (cytidine monophosphate N-acetylneuraminic acid synthetase)
- CTSB (cathepsin B)
- CYB5R3 (cytochrome b5 reductase 3)
- EIF1 (eukaryotic translation initiation factor 1)
- EIF4EBP2 (eukaryotic translation initiation factor 4E binding protein 2)
- ERAL1 (Era like 12S mitochondrial rRNA chaperone 1)
- FEM1A (fem-1 homolog A)
- GNAS (GNAS complex locus)
- GPS2 (G protein pathway suppressor 2)
- HCCA2
- HPCAL1 (hippocalcin like 1)
- ISCU (iron-sulfur cluster assembly enzyme)
- LOC285074
- LOC407835
- MAP2K2 (mitogen-activated protein kinase kinase 2)
- MARF1 (meiosis regulator and mRNA stability factor 1)
- MPC2 (mitochondrial pyruvate carrier 2)
- PCBP2 (poly(rC) binding protein 2)
- PIK3R2 (phosphoinositide-3-kinase regulatory subunit 2)
- PRDX5 (peroxiredoxin 5)
- RAB6A (RAB6A, member RAS oncogene family)
- RALBP1 (ralA binding protein 1)
- REXO2 (RNA exonuclease 2)
- RFNG (RFNG O-fucosylpeptide 3-beta-N-acetylglucosaminyltransferase)
- RHOV (ras homolog family member V)
- SLC66A2 (solute carrier family 66 member 2)
- ST13 (ST13 Hsp70 interacting protein)
- STAU1 (staufen double-stranded RNA binding protein 1)
- TBPL1 (TATA-box binding protein like 1)
- TRAPPC5 (trafficking protein particle complex subunit 5)
- TRIP12 (thyroid hormone receptor interactor 12)
- TUBB4B (tubulin beta 4B class IVb)
- UBE2D3 (ubiquitin conjugating enzyme E2 D3)
- UBE2M (ubiquitin conjugating enzyme E2 M)
- VPS28 (VPS28 subunit of ESCRT-I)
- YY1AP1 (YY1 associated protein 1)

Module: M12.9 Protein phosphorylation
Module aggregate: A38
